# urinary bladder obstruction

Organism: Mus musculus
Source: Mouse Genome Informatics, Mammalian Phenotype annotations of single-gene genotypes

any impediment or blockage of the musculomembranous elastic bag serving as a storage place for urine

Genes whose perturbation gives this phenotype (25):
- Lrrtm2 (leucine rich repeat transmembrane neuronal 2): Lrrtm2<em1(IMPC)Mbp>/Lrrtm2<em1(IMPC)Mbp>
- Mocs2 (molybdenum cofactor synthesis 2): Mocs2<tm1(KOMP)Vlcg>/Mocs2<tm1(KOMP)Vlcg> PMID:27138983
- Maf (MAF bZIP transcription factor): Maf<em1(IMPC)Mbp>/Maf<+>
- Ttc1 (tetratricopeptide repeat domain 1): Ttc1<em1(IMPC)Mbp>/Ttc1<+>
- Ccnb1 (cyclin B1): Ccnb1<tm1b(KOMP)Wtsi>/Ccnb1<+>
- Fndc3b (fibronectin type III domain containing 3B): Fndc3b<tm1.1(KOMP)Vlcg>/Fndc3b<+>
- Spz1 (spermatogenic leucine zipper 1): Spz1<em1(IMPC)Mbp>/Spz1<em1(IMPC)Mbp>
- Nt5e (5' nucleotidase, ecto): Nt5e<em1(IMPC)Mbp>/Nt5e<em1(IMPC)Mbp>
- Chsy1 (chondroitin sulfate synthase 1): Chsy1<em1(IMPC)Mbp>/Chsy1<em1(IMPC)Mbp>
- Naa38 (N(alpha)-acetyltransferase 38, NatC auxiliary subunit): Naa38<em1(IMPC)Ccpcz>/Naa38<+>
- Spata46 (spermatogenesis associated 46): Spata46<em1(IMPC)Mbp>/Spata46<em1(IMPC)Mbp>
- Chd5 (chromodomain helicase DNA binding protein 5): Chd5<em1(IMPC)Mbp>/Chd5<em1(IMPC)Mbp>
- Tnfrsf11b (tumor necrosis factor receptor superfamily, member 11b (osteoprotegerin)): Tnfrsf11b<em1(IMPC)Mbp>/Tnfrsf11b<em1(IMPC)Mbp>
- Trappc1 (trafficking protein particle complex 1): Trappc1<em1(IMPC)Mbp>/Trappc1<+>
- Rnase11 (ribonuclease, RNase A family, 11 (non-active)): Rnase11<em1(IMPC)Mbp>/Rnase11<em1(IMPC)Mbp>
- Rxfp2 (relaxin/insulin-like family peptide receptor 2): Rxfp2<tm1b(EUCOMM)Wtsi>/Rxfp2<tm1b(EUCOMM)Wtsi>
- Khsrp (KH-type splicing regulatory protein): Khsrp<em1(IMPC)Mbp>/Khsrp<em1(IMPC)Mbp>
- Gstk1 (glutathione S-transferase kappa 1): Gstk1<tm1Pgb>/Gstk1<tm1Pgb> PMID:21826057
- Erf (Ets2 repressor factor): Erf<tm1.1(KOMP)Mbp>/Erf<+>
- Cwc22 (CWC22 spliceosome-associated protein): Cwc22<em1(IMPC)Mbp>/Cwc22<+>
- Sbf1 (SET binding factor 1): Sbf1<em1(IMPC)Mbp>/Sbf1<em1(IMPC)Mbp>
- Htr3a (5-hydroxytryptamine (serotonin) receptor 3A): Htr3a<tm1Ckn>/Htr3a<tm1Ckn> PMID:15201326
- Gnptab (N-acetylglucosamine-1-phosphate transferase, alpha and beta subunits): Gnptab<em1(IMPC)Mbp>/Gnptab<+>
- Abhd17c (abhydrolase domain containing 17C): Abhd17c<em1(IMPC)Mbp>/Abhd17c<em1(IMPC)Mbp>
- Slc3a1 (solute carrier family 3, member 1): Slc3a1<m1Crl>/Slc3a1<m1Crl> PMID:25048459; Slc3a1<tm1.1(KOMP)Vlcg>/Slc3a1<tm1.1(KOMP)Vlcg>

Identifier: MP:0009552
Synonyms: cystis urinaria obstruction; urocyst obstruction; urocystis obstruction; vesica obstruction; vesica urinaria obstruction
Parent terms: is a abnormal urinary bladder morphology
